RNA-directed RNA polymerase activity
Gallus gallus, Gene Ontology annotations

Catalysis of the reaction: nucleoside triphosphate + RNA(n) = diphosphate + RNA(n+1); uses an RNA template, i.e. the catalysis of RNA-template-directed extension of the 3'-end of an RNA strand by one nucleotide at a time.

Identifier: GO:0003968
Synonyms: RdRP activity; RNA nucleotidyltransferase (RNA-directed) activity; RNA-dependent RNA polymerase activity; RNA-dependent RNA replicase activity; RNA-directed 5'-3' RNA polymerase activity
Parent terms: is a 5'-3' RNA polymerase activity
Aspect: molecular function
Evidence codes: IEA electronic annotation

Genes annotated directly (3):
- POLR2A (RNA polymerase II subunit A): enables, IEA
- POLR2B (RNA polymerase II subunit B): enables, IEA
- TERT (telomerase reverse transcriptase): enables, IEA
